Gene list: thrombocytopenia-absent radius syndrome
Species: Homo sapiens
Database: Harmonizome dataset DISEASES Text-mining Gene-Disease Association Evidence Scores
Description: OMIM mapping confirmed by DO. [LS]. (Human Disease Ontology, DOID_14699)
Set type: disease
Association: gene-disease associations from automated text-mining of biomedical literature
Measurement: association by text-mining

Genes (10):
- RBM8A (RNA binding motif protein 8A)
- NBEAL2 (neurobeachin like 2)
- GFI1B (growth factor independent 1B transcriptional repressor)
- ACTN1 (actinin alpha 1)
- THPO (thrombopoietin)
- HRAS (HRas proto-oncogene, GTPase)
- MKKS (MKKS centrosomal shuttling protein)
- MPL (MPL proto-oncogene, thrombopoietin receptor)
- TGFB3 (transforming growth factor beta 3)
- JAK2 (Janus kinase 2)
